# mrna stabilization

Organism: Homo sapiens
Source: Harmonizome dataset GO Biological Process Annotations
Set type: biological process
Association: gene-biological process associations from curated gene annotations
Measurement: association by literature curation

Prevention of degradation of mRNA molecules. In the absence of compensating changes in other processes, the slowing of mRNA degradation can result in an overall increase in the population of active mRNA molecules. (Gene Ontology, GO_0048255)

Genes (28):
ZFP36, MAPK14, TARDBP, MAPKAPK2, MYD88, CIRBP, VIP, APOBEC1, HNRNPU, TIRAP, ELAVL1, AXIN2, NOCT, SLC11A1, HNRNPA0, THRAP3, DICER1, YBX2, DHX9, HNRNPC, E2F1, IGF2BP1, PABPC1, PAIP1, SYNCRIP,
YBX3, YBX1, GDNF

Link: http://amigo.geneontology.org/amigo/term/GO:0048255
